Organism: Homo sapiens
Source: Gene Ontology annotations
Aspect: biological process
Evidence codes: IEA electronic annotation; IMP mutant phenotype; ISS sequence or structural similarity; TAS traceable author statement

Genes annotated directly (12):
- ANKRD1 (ankyrin repeat domain 1): involved in, IMP PMID:19608030
- DDR2 (discoidin domain receptor tyrosine kinase 2): involved in, IEA
- DMD (dystrophin): involved in, ISS
- EDN1 (endothelin 1): involved in, IEA
- GPI (glucose-6-phosphate isomerase): involved in, IEA
- GSN (gelsolin): involved in, IEA; ISS PMID:30568254
- NPPA (natriuretic peptide A): involved in, TAS (occurs in regular atrial cardiac myocyte) PMID:15276478
- PIK3CA (phosphatidylinositol-4,5-bisphosphate 3-kinase catalytic subunit alpha): involved in, ISS; IEA
- RYR2 (ryanodine receptor 2): involved in, IMP (occurs in cardiac muscle tissue) PMID:15105296
- SLC8A1 (solute carrier family 8 member A1): involved in, IMP (occurs in cardiac muscle tissue) PMID:15105296
- SLC9A1 (solute carrier family 9 member A1): involved in, IMP (occurs in cardiac muscle tissue) PMID:15105296
- TCAP (titin-cap): involved in, TAS PMID:17921333

Further genes annotated to more specific terms (6):
- TTN (titin)
- CDH2 (cadherin 2)
- CSRP3 (cysteine and glycine rich protein 3)
- PTK2 (protein tyrosine kinase 2)
- CTNNB1 (catenin beta 1)
- CAV3 (caveolin 3)

GO term: response to muscle stretch
Any process that results in a change in state or activity of a cell or an organism (in terms of movement, secretion, enzyme production, gene expression, etc.) as a result of a myofibril being extended beyond its slack length.
Identifier: GO:0035994
Parent terms: is a response to mechanical stimulus
Child terms with annotated genes: detection of muscle stretch (7)
